Cell type: Lake et al.Science.In5, Brain
Species: Homo sapiens
Database: CellMarker 2.0
Cell Ontology: CL:0000540
Papers: Neuronal subtypes and diversity revealed by single-nucleus RNA sequencing of the human brain. Science (New York, N.Y.) 2016 (PMID 27339989)
Tissue: Brain
Condition: normal

Marker genes (7):
- TMEM255A (transmembrane protein 255A): single-cell sequencing (PMID 27339989)
- TXK (TXK tyrosine kinase): single-cell sequencing (PMID 27339989)
- MYB (MYB proto-oncogene, transcription factor): single-cell sequencing (PMID 27339989)
- FREM2 (FRAS1 related extracellular matrix 2): single-cell sequencing (PMID 27339989)
- TOX (thymocyte selection associated high mobility group box): single-cell sequencing (PMID 27339989)
- PDGFD (platelet derived growth factor D): single-cell sequencing (PMID 27339989)
- HCRTR2 (hypocretin receptor 2): single-cell sequencing (PMID 27339989)
